GW872411
Homo sapiens, Probes & Drugs

Targets (12):
- ACVR1B (activin A receptor type 1B): inhibitor; biochemical pActivity 6.33
- CSNK1D (casein kinase 1 delta): inhibitor; biochemical pActivity 5.82
- CSNK1E (casein kinase 1 epsilon): inhibitor; biochemical pActivity 5.77
- ILK (integrin linked kinase): inhibitor; biochemical pActivity 5.79
- MAP2K1 (mitogen-activated protein kinase kinase 1): inhibitor; biochemical pActivity 5.67
- MAP2K2 (mitogen-activated protein kinase kinase 2): inhibitor; biochemical pActivity 5.77
- PIK3CA (phosphatidylinositol-4,5-bisphosphate 3-kinase catalytic subunit alpha): inhibitor; biochemical pActivity 6.61
- PIK3CD (phosphatidylinositol-4,5-bisphosphate 3-kinase catalytic subunit delta): inhibitor; biochemical pActivity 6.81
- PRKD2 (protein kinase D2): inhibitor; biochemical pActivity 8.39
- PRKD3 (protein kinase D3): inhibitor; biochemical pActivity 8.2
- PSMC3 (proteasome 26S subunit, ATPase 3): inhibitor; biochemical pActivity 5.74
- TGFBR1 (transforming growth factor beta receptor 1): inhibitor; biochemical pActivity 6.74; cellular pActivity 6.35
